GO term: COP9 signalosome
Species: Schizosaccharomyces pombe
Database: Gene Ontology annotations
Description: A protein complex that catalyzes the deneddylation of proteins, including the cullin component of SCF ubiquitin E3 ligase; deneddylation increases the activity of cullin family ubiquitin ligases. The signalosome is involved in many regulatory process, including some which control development, in many species; also regulates photomorphogenesis in plants; in many species its subunits are highly similar to those of the proteasome.
Identifier: GO:0008180
Synonyms: COP9 complex; CSN
Parent terms: is a nuclear protein-containing complex
Aspect: cellular component
Evidence codes: IBA biological aspect of ancestor; IDA direct assay; ISO sequence orthology; ISS sequence or structural similarity; NAS non-traceable author statement

Genes annotated directly (7):
- csn2 (COP9/signalosome complex subunit Csn2): part of, NAS PMID:12718879; IBA
- csn1 (COP9/signalosome complex subunit Csn1): part of, NAS PMID:12718879; IBA
- tif308 (translation initiation factor eIF3h (p40)): part of, ISS
- csn5 (COP9/signalosome complex protease subunit Csn5): part of, IDA PMID:11854407; NAS PMID:12718879; IBA
- csn71 (COP9/signalosome complex subunit 7a): part of, NAS PMID:12718879; IBA
- csn4 (COP9/signalosome complex subunit Csn4): part of, NAS PMID:12718879; ISO
- csn3 (COP9/signalosome complex subunit Csn3): part of, NAS PMID:12718879; IBA

Shown not to apply (1):
- nep1 (NEDD8 protease Nep1): part of, IDA PMID:15769255
